chr3 127575266 127587176
Homo sapiens, miEAA, miRBase Cluster precursor

microRNAs (2):
hsa-mir-6825, hsa-mir-7976
